wax biosynthetic process
Mus musculus, Gene Ontology annotations

The chemical reactions and pathways resulting in the formation of wax, which includes C16 and C18 fatty acids.

Identifier: GO:0010025
Synonyms: wax anabolism; wax biosynthesis; wax formation; wax synthesis
Parent terms: is a wax metabolic process; is a fatty acid derivative biosynthetic process
Aspect: biological process
Evidence codes: IDA direct assay; IEA electronic annotation; TAS traceable author statement

Genes annotated directly (3):
- Far2 (fatty acyl CoA reductase 2): acts upstream of or within, TAS PMID:15220348 | involved in, IEA
- Far1 (fatty acyl CoA reductase 1): involved in, IDA PMID:15220349
- Awat2 (acyl-CoA wax alcohol acyltransferase 2): acts upstream of or within, IDA PMID:15220349
